Organism: Mus musculus
Source: RegNetwork

Targets (25):
Sin3a, Tgs1, Sap30, Phf12, Foxk1, Mael, Cry1, Ifrd1, Morf4l1, Ncoa6, Fabp1, Ncoa3, Mxd1, Smarcd3, Mnt, Hdac3, Myt1l, Suds3, Med1, Rnf220, Mxi1, Rxra, Tbl1xr1, Myt1, Hdac1

Regulator: Sin3b (transcriptional regulator, SIN3B (yeast))
